Set: PMC5552680-41598 2017 8329 MOESM3 ESM.xlsx-SP1up-Wnt Components Up-Regulated By SP1
Species: Homo sapiens
Database: Enrichr library Rummagene signatures
Study: PMC5552680
Set type: gene sets mined from supplementary tables of open-access papers
Resource: https://rummagene.com/

Labelled up (20):
BCL2L1 CDK2 COL4A6 DVL2 FBXW11 FGF12 GSK3B LAMA5 MAP3K7 MCM7 PLK1 PPP2R5D PSEN1 RHOA SMAD3 STAT5B TP53 TPR YWHAE YWHAZ
